# WYE-125132

Organism: Homo sapiens
Source: DSigDB
Evidence: kinase inhibitor profiling, LINCS panel

Targets (4):
- MTOR (mechanistic target of rapamycin kinase): 5.7% of control activity at 10uM
- PIK3CA (phosphatidylinositol-4,5-bisphosphate 3-kinase catalytic subunit alpha): 14.0% of control activity at 10uM; 5.0% of control activity at 10uM; 11.0% of control activity at 10uM; 9.6% of control activity at 10uM
- DAPK1 (death associated protein kinase 1): 12.0% of control activity at 10uM
- PIK3CD (phosphatidylinositol-4,5-bisphosphate 3-kinase catalytic subunit delta): 5.7% of control activity at 10uM
